# BORC complex

Organism: Drosophila melanogaster
Source: Gene Ontology annotations
Aspect: cellular component
Evidence codes: IBA biological aspect of ancestor; NAS non-traceable author statement

A protein complex that is involved in positioning of the lysosome within the cytoplasm and which is composed of BLOC1S1, BLOC1S2, BORCS5, BORCS6, BORCS7, BORCS8, KXD1 and SNAPIN. The BORC complex recruits ARL8 at the cytosolic face of lysosomes and couples them to microtubule plus-end-directed kinesin motors.

Genes annotated directly (8):
- Blos2 (Biogenesis of lysosome-related organelles complex 1, subunit 2): part of, NAS PMID:30590083; IBA
- BORCS7 (BLOC-1 related complex subunit 7): part of, NAS PMID:30590083; IBA
- CG32590 (uncharacterized protein): part of, NAS PMID:30590083; IBA
- Blos1 (Biogenesis of lysosome-related organelles complex 1, subunit 1): part of, NAS PMID:30590083
- Snapin (SNAP associated protein): part of, NAS PMID:30590083
- BORCS6 (BLOC-1 related complex subunit 6): part of, NAS PMID:30590083; IBA
- BORCS5 (BLOC-1 related complex subunit 5): part of, NAS PMID:30590083; IBA
- CG10681 (uncharacterized protein): part of, NAS PMID:30590083; IBA

Identifier: GO:0099078
Parent terms: is a intracellular protein-containing complex
